Organism: Homo sapiens
Source: Harmonizome dataset InterPro Predicted Protein Domain Annotations
Set type: protein domain
Association: protein-protein domain associations by sequence similarity to domain signatures
Measurement: association by computational motif search

Genes (26):
ACP5 ACP7 ADPRM CPPED1 DBR1 MPPED1 MPPED2 MRE11 NT5E PPEF1 PPEF2 PPP1CA PPP1CB PPP1CC PPP2CA PPP2CB PPP3CA PPP3CB PPP3CC PPP4C PPP5C PPP6C SMPD1 SMPDL3A SMPDL3B
TMPPE

Gene set: Calcineurin-like phosphoesterase domain, apaH type
Link: https://www.ebi.ac.uk/interpro/entry/IPR004843
